Organism: Homo sapiens
Source: DisGeNET, all sources
Class: Disease or Syndrome

Score below 0.1, mostly text-mined (16):
FUT2, IL2RG, IL18, RAG2, CCL5, SNCA, TLR4, USP14, G3BP1, TLR7, ATG16L1, NOD2, NBEAL1, GSDMD, NLRP3, CD300LF

Disease: Enteritis due to Norovirus
UMLS: C2712971
